GO0010637 negative regulation of mitochondrial fusion
Homo sapiens, miEAA, miRWalk GO mature

microRNAs (8):
hsa-miR-221-3p, hsa-miR-125a-5p, hsa-miR-15a-5p, hsa-miR-145-5p, hsa-miR-93-5p, hsa-miR-10a-5p, hsa-miR-16-5p, hsa-miR-335-5p
